GO term: acyltransferase activity, transferring groups other than amino-acyl groups
Species: Aspergillus nidulans FGSC A4
Database: Gene Ontology annotations
Description: Catalysis of the transfer of an acyl group, other than amino-acyl, from one compound (donor) to another (acceptor).
Identifier: GO:0016747
Synonyms: transferase activity, transferring acyl groups other than amino-acyl groups
Parent terms: is a acyltransferase activity
Child terms with annotated genes: acetyl-CoA C-acyltransferase activity (10); fatty acid synthase activity (35); 3-oxoacyl-[acyl-carrier-protein] synthase activity (20); fatty-acyl-CoA synthase activity (10); glycerol-3-phosphate O-acyltransferase activity (1); sterol O-acyltransferase activity (1); 8-amino-7-oxononanoate synthase activity (1); fatty acid elongase activity (3); carnitine O-acyltransferase activity (3); acetyltransferase activity (78); palmitoyltransferase activity (11); acylglycerol O-acyltransferase activity (5); serine O-acyltransferase activity (1); malonyltransferase activity (5); succinyltransferase activity (3); lipoyltransferase activity (1); myristoyltransferase activity (1); protein-cysteine S-acyltransferase activity (7); glucosaminyl-phosphatidylinositol O-acyltransferase activity (1); lipoyl(octanoyl) transferase activity (1); alcohol O-acyltransferase activity (1); dihydrolipoamide branched chain acyltransferase activity (1); phospholipid:diacylglycerol acyltransferase activity (1); 1-acylglycerophosphocholine O-acyltransferase activity (2); sphingosine N-acyltransferase activity (2); isopenicillin-N N-acyltransferase activity (1); tRNA N(6)-L-threonylcarbamoyladenine synthase activity (2); lysophospholipid acyltransferase activity (5); norsolorinate anthrone synthase activity (1); peptide 2-hydroxyisobutyryltransferase activity (1); peptide crotonyltransferase activity (2); protein N-acyltransferase activity (20); NAD-dependent protein lysine deacylase activity (5)
Aspect: molecular function
Evidence codes: IBA biological aspect of ancestor; IEA electronic annotation

Genes annotated directly: enables, IBA; IEA (8):
- ANIA_09305 (uncharacterized protein)
- ANIA_03278 (uncharacterized protein)
- ANIA_09204 (protein ngn6)
- easC
- ANIA_09513 (uncharacterized protein)
- ANIA_02870 (protein ngn15)
- ANIA_09250 (uncharacterized protein)
- ANIA_08134 (uncharacterized protein)

Genes annotated directly: enables, IEA (70):
alnF, ANIA_00206, ANIA_00247, ANIA_00626, ANIA_00743, ANIA_00875, ANIA_00969, ANIA_00987, ANIA_01328, ANIA_01360, ANIA_01416, ANIA_01572, ANIA_01621, ANIA_01696, ANIA_01840, ANIA_02102, ANIA_02257, ANIA_02294, ANIA_02479, ANIA_02708, ANIA_02745, ANIA_03162, ANIA_03175, ANIA_03344, ANIA_03825,
ANIA_03879, ANIA_04009, ANIA_04208, ANIA_04353, ANIA_04992, ANIA_04993, ANIA_05053, ANIA_05283, ANIA_05330, ANIA_05420, ANIA_05646, ANIA_05698, ANIA_05866, ANIA_05878, ANIA_06159, ANIA_06411, ANIA_06433, ANIA_06530, ANIA_07171, ANIA_07374, ANIA_07489, ANIA_07944, ANIA_08005, ANIA_08373, ANIA_08539,
ANIA_08604, ANIA_08780, ANIA_09408, ANIA_09493, ANIA_10234, ANIA_10238, ANIA_10478, ANIA_10512, ANIA_10813, ANIA_11043, ANIA_11061, ANIA_11072, cysA, erg10B, gcnE, gup1, gwt1, kae1, kat1, metE

Genes annotated directly: enables, IBA (13):
- ANIA_00608 (GNAT family N-acetyltransferase)
- ANIA_00758 (uncharacterized protein)
- ANIA_01402 (uncharacterized protein)
- ANIA_02096 (putative glycerol:H+ symporter (Gup1))
- ANIA_03384 (uncharacterized protein)
- ANIA_03419 (sugar O-acetyltransferase)
- ANIA_06234 (protein sidF)
- ANIA_06393 (sugar O-acetyltransferase)
- ANIA_06836 (sugar O-acetyltransferase)
- ANIA_08526 (uncharacterized protein)
- ANIA_09265 (uncharacterized protein)
- ANIA_10080 (GNAT family N-acetyltransferase)
- ANIA_11077 (sugar O-acetyltransferase)

Further genes annotated to more specific terms (95):
afoE, afoG, akr1, AN10449, AN11873, AN1226, AN7461, ANIA_00523, ANIA_00981, ANIA_01059, ANIA_01504, ANIA_01782, ANIA_02032, ANIA_02035, ANIA_02464, ANIA_02720, ANIA_03071, ANIA_03230, ANIA_03386, ANIA_03466, ANIA_03541, ANIA_03612, ANIA_03639, ANIA_03828, ANIA_03907,
ANIA_04046, ANIA_04294, ANIA_04332, ANIA_04781, ANIA_05093, ANIA_05345, ANIA_05599, ANIA_05640, ANIA_05732, ANIA_05853, ANIA_05946, ANIA_06139, ANIA_06279, ANIA_06375, ANIA_06431, ANIA_06435, ANIA_06448, ANIA_06555, ANIA_06645, ANIA_06708, ANIA_06791, ANIA_07071, ANIA_07233, ANIA_07838, ANIA_07855,
ANIA_07856, ANIA_07873, ANIA_07880, ANIA_08117, ANIA_08488, ANIA_08749, ANIA_08807, ANIA_08910, ANIA_09005, ANIA_09245, ANIA_09407, ANIA_10336, ANIA_10430, ANIA_10447, ANIA_10529, ANIA_10723, ANIA_11191, apdA, aptA, argEF, ausA, easB, erf2, esa1, fma-PKS,
hat1, hemA, lcb2, lcbA, mdpG, orsA, pbsA, penDE, pfa3, pfa4, pfa5, pkiB, pkiC, sdgA, stcA, stcJ, stcK, swf1, swoF, wA
